Cst3
Mus musculus, miEAA, miRTarBase mature

microRNAs (11):
- mmu-miR-7214-5p
- mmu-miR-466f-3p
- mmu-miR-3572-3p
- mmu-miR-466q
- mmu-miR-329-5p
- mmu-miR-3105-5p
- mmu-miR-684
- mmu-miR-669c-3p
- mmu-miR-7013-3p
- mmu-miR-7234-5p
- mmu-miR-467f
